Term: AHL Amyloidosis
Species: Homo sapiens
Database: DISEASES (Jensen lab), knowledge channel; confidence from 1 to 5
Identifier: AmyCo:24

Genes annotated directly (2):
- APCS (amyloid P component, serum): confidence 4, AmyCo
- APOE (apolipoprotein E): confidence 4, AmyCo
